insulin receptor signaling pathway
Xenopus tropicalis, Gene Ontology annotations

The series of molecular signals generated as a consequence of the insulin receptor binding to insulin.

Identifier: GO:0008286
Synonyms: insulin receptor signalling pathway
Parent terms: is a cell surface receptor protein tyrosine kinase signaling pathway; part of cellular response to insulin stimulus
Aspect: biological process
Evidence codes: IBA biological aspect of ancestor; IEA electronic annotation; ISS sequence or structural similarity

Genes annotated directly (3):
- c2cd5 (C2 calcium-dependent domain containing 5): acts upstream of or within, ISS; IEA
- foxc2 (forkhead box C2): acts upstream of or within, ISS
- grb2 (growth factor receptor bound protein 2): acts upstream of or within, ISS

Genes annotated directly: acts upstream of or within, IEA | involved in, IBA (4):
- irs1 (insulin receptor substrate 1)
- irs2 (insulin receptor substrate 2)
- irs4 (insulin receptor substrate 4)
- LOC100498409

Genes annotated directly: involved in, IBA (19):
- gsk3b (glycogen synthase kinase 3 beta)
- pik3r2 (phosphoinositide-3-kinase regulatory subunit 2)
- bcar3 (BCAR3, NSP family adaptor protein)
- socs7 (suppressor of cytokine signaling 7)
- pdk4 (pyruvate dehydrogenase kinase 4)
- igf1r (insulin like growth factor 1 receptor)
- appl1 (adaptor protein, phosphotyrosine interacting with PH domain and leucine zipper 1)
- insrr (insulin receptor related receptor)
- pik3r3 (phosphoinositide-3-kinase regulatory subunit 3)
- grb14 (growth factor receptor bound protein 14)
- grb10 (growth factor receptor bound protein 10)
- gsk3a (glycogen synthase kinase 3 alpha)
- insr (insulin receptor)
- mtcl2 (microtubule crosslinking factor 2)
- cav2 (caveolin 2)
- stxbp4 (syntaxin binding protein 4)
- pdpk1 (3-phosphoinositide dependent protein kinase 1)
- foxo1 (forkhead box O1)
- pik3r1 (phosphoinositide-3-kinase regulatory subunit 1)

Shown not to apply (1):
- grb7 (growth factor receptor bound protein 7): involved in, IBA
